mitotic DNA replication checkpoint signaling
Candida albicans SC5314, Gene Ontology annotations

A signal transduction process that contributes to a mitotic DNA replication checkpoint.

Identifier: GO:0033314
Synonyms: mitotic cell cycle DNA replication checkpoint; mitotic DNA replication checkpoint; S-M checkpoint; S-M DNA replication checkpoint; signal transduction involved in S-M checkpoint
Parent terms: is a DNA replication checkpoint signaling; is a mitotic DNA integrity checkpoint signaling; is a mitotic G2/M transition checkpoint
Aspect: biological process
Evidence codes: IBA biological aspect of ancestor; IEA electronic annotation

Genes annotated directly (6):
- CAALFM_C208380CA (protein kinase activating protein): acts upstream of or within, IEA | involved in, IBA
- CAALFM_C402700WA (uncharacterized protein): involved in, IBA
- CDC6 (AAA family ATPase): acts upstream of or within, IEA | involved in, IBA
- GIN1 (chromatin-modulating protein): involved in, IBA
- MEC3 (Mec3p): involved in, IBA
- ORC1 (origin recognition complex subunit 1): acts upstream of or within, IEA | involved in, IBA

Genes annotated directly: acts upstream of or within, IEA (6):
BMH1, CAALFM_C600540WA, DDC1, MEC1, RAD53, RFC2
